Relations of Homo sapiens HNRNPH1 in MSigDB transcription factor motif sets, through Pathway Commons

HNRNPH1 has its expression controlled by CEBPA; CEBPD; E4F1; ELK1; HLF; MAZ; NRF1; POU2F1; ZEB1.